GO term: long-chain fatty-acyl-CoA biosynthetic process
Species: Canis lupus familiaris
Database: Gene Ontology annotations
Description: The chemical reactions and pathways resulting in the formation of a long-chain fatty-acyl-CoA any derivative of coenzyme A in which the sulfhydryl group is in a thioester linkage with a long-chain fatty-acyl group. A long-chain fatty acid has an aliphatic tail containing 13 to 22 carbons.
Identifier: GO:0035338
Synonyms: long-chain fatty acyl CoA biosynthetic process; long-chain fatty-acyl-CoA anabolism; long-chain fatty-acyl-CoA biosynthesis; long-chain fatty-acyl-CoA formation; long-chain fatty-acyl-CoA synthesis
Parent terms: is a long-chain fatty-acyl-CoA metabolic process; is a fatty-acyl-CoA biosynthetic process
Aspect: biological process
Evidence codes: IBA biological aspect of ancestor; IEA electronic annotation

Genes annotated directly (2):
- ACSL6 (acyl-CoA synthetase long chain family member 6): involved in, IBA
- ACSL5 (acyl-CoA synthetase long chain family member 5): involved in, IBA; IEA

Genes annotated directly: involved in, IEA (6):
- ELOVL1 (ELOVL fatty acid elongase 1)
- ELOVL7 (ELOVL fatty acid elongase 7)
- ELOVL4 (ELOVL fatty acid elongase 4)
- ELOVL6 (ELOVL fatty acid elongase 6)
- ELOVL3 (ELOVL fatty acid elongase 3)
- ELOVL5 (ELOVL fatty acid elongase 5)
